Disease: cutaneous porphyria
Species: Caenorhabditis elegans
Database: Alliance of Genome Resources disease annotations
Description: An autosomal recessive porphyria that is due to a deficiency of UROPORPHYRINOGEN III SYNTHASE in the BONE MARROW; also known as congenital erythropoietic porphyria. This disease is characterized by SPLENOMEGALY; ANEMIA; photosensitivity; cutaneous lesions; accumulation of hydroxymethylbilane; and increased excretion of UROPORPHYRINS and COPROPORPHYRINS.
Identifier: DOID:13271
Synonyms: CEP; congenital erythropoietic porphyria; deficiency of uroporphyrinogen III synthase; Erythropoietic Porphyrias; Gunther's Disease; Gunther Disease
Parent terms: is a porphyria; is a Genetic Skin Diseases
Evidence codes: IEA electronic annotation

Associated genes (1):
- fecl-1 (FErroChelatase-Like): implicated via orthology, IEA based on FECH (Hsa)
